GO term: membrane docking
Species: Macaca mulatta
Database: Gene Ontology annotations
Description: The initial attachment of a membrane or protein to a target membrane. Docking requires only that the proteins come close enough to interact and adhere.
Identifier: GO:0022406
Parent terms: is a cellular process
Child terms with annotated genes: membrane to membrane docking (5); protein to membrane docking (4); organelle localization by membrane tethering (7)
Aspect: biological process
Evidence codes: IBA biological aspect of ancestor

Genes annotated directly (1):
- CHP1 (calcineurin like EF-hand protein 1): involved in, IBA

Further genes annotated to more specific terms (16):
- ATG14 (autophagy related 14)
- ATP2A2 (ATPase sarcoplasmic/endoplasmic reticulum Ca2+ transporting 2)
- EZR (ezrin)
- ICAM1 (intercellular adhesion molecule 1)
- MSN (moesin)
- PDZD8 (PDZ domain containing 8)
- PEX16 (peroxisomal biogenesis factor 16)
- PEX26 (peroxisomal biogenesis factor 26)
- RAB7A (RAB7A, member RAS oncogene family)
- ROCK1 (Rho associated coiled-coil containing protein kinase 1)
- SNX3 (sorting nexin 3)
- STX17 (syntaxin 17)
- VAMP8 (vesicle associated membrane protein 8)
- VCAM1 (vascular cell adhesion molecule 1)
- VMP1 (vacuole membrane protein 1)
- ZFYVE27 (zinc finger FYVE-type containing 27)
